MPO Gene-Phenotype Associations
Organism: Mus musculus (genes given as human orthologs)
Source: Harmonizome
observed phenotypes of transgenic mice collected from mouse phenotyping studies

GNAT3, PLCB2, POU2F3, SLC6A1, TRPM5 (abnormal bitter taste sensitivity; changes in the ability to perceive a particular flavor or suggestion of something bitter by the chemoreceptors of the gustatory system (Mammalian Phenotype Ontology, MP_0004210))
EXO1, HFM1 (abnormal meiotic configurations; uncharacteristic chromosome arrangement produced by anomalous chromosome pairing and chiasma formation from prophase to metaphase of meiosis I due to abnormal chromosome structure and necessary to produce functional gametes (Mammalian Phenotype Ontology, MP_0009564))
DLL4, FOXO1, HOXA1, OTULIN (abnormal internal carotid artery morphology; any structural anomaly of the terminal branch of the left or right common carotid artery which supplies oxygenated blood to the brain and eyes (Mammalian Phenotype Ontology, MP_0012730))
IGF2, PAX6, TBX10 (delayed eyelid fusion; later than average time of the joining of the upper and lower thin folds of skin and muscle that cover the exposed portion of the eye (Mammalian Phenotype Ontology, MP_0009265))
FOLR1, NEUROG1 (absent trigeminal ganglion; absence of the group of sensory neuron cell bodies associated with the trigeminal nerve (fifth cranial nerve) (Mammalian Phenotype Ontology, MP_0013183))
SHH, SIX1 (absent vestibulocochlear ganglion; absence of the group of neuron cell bodies associated with the eighth cranial nerve during embryogenesis; splits in later development to form the cochlear and vestibular ganglia (Mammalian Phenotype Ontology, MP_0004313))
CASK, CTNNB1, NGFR, SHH, TP63 (absent hair follicles; missing epidermal invaginations from which the hair shaft develops (Mammalian Phenotype Ontology, MP_0000378))
ATP4A, CA2, TP63 (gastric cysts; abnormal membranous sacs in the wall of the stomach (Mammalian Phenotype Ontology, MP_0010787))
FOXF1, FURIN, RDH10, RUNX1T1, SOX17, WNT5A (abnormal midgut morphology; any structural anomaly of the portion of the embryonic gut between the foregut and the hindgut, which originally is open to the yolk sac (Mammalian Phenotype Ontology, MP_0009705))
ECE1, EDNRA, FOXI3 (absent malleus; Aplasia of the malleus. (Human Phenotype Ontology, HP_0011455))
CORT (abnormal somatostatin level; anomaly of the blood or tissue concentration of a tetradecapeptide capable of inhibiting the release of somatotrophin by the anterior lobe of the pituitary gland and the release of insulin and gastrin from digestive system tissues (Mammalian Phenotype Ontology, MP_0011067))
GCNT2 (epithelioid cysts; abnormal membranous sacs appearing in an epithelium (Mammalian Phenotype Ontology, MP_0002015))
MRTFB (dilated basilar artery; stretched or widened aperture of the luminal space of the unpaired artery that is formed by the union of the two vertebral arteries, runs forward within the skull just under the pons, divides into the two posterior cerebral arteries, and supplies the pons, cerebellum, posterior part of the cerebrum, and the inner ear (Mammalian Phenotype Ontology, MP_0013187))
PLG (perianal ulcer; lesion around or near the anus (Mammalian Phenotype Ontology, MP_0005035))
SMPD1 (midbrain atrophy; acquired diminution of the size of the midbrain associated with wasting as from death and reabsorbtion of cells, diminished cellular proliferation, decreased cellular volume, pressure, ischemia, malnutrition, reduced function or malfunction, or hormonal changes (Mammalian Phenotype Ontology, MP_0012507))
ADCY1, BHLHE22, GAP43, GRIN2B, PLXNA4, RIMS1 (disorganized barrel cortex; derangement of the pattern of the discrete functional units of the somatosensory cortex that processes tactile information derived from the vibrissae (Mammalian Phenotype Ontology, MP_0000861))
WWC1 (impaired active avoidance behavior; impaired ability to escape a hostile environment to actively avoid the unpleasant or punishing stimuli ( e.g. shock) previously encountered in this environment (Mammalian Phenotype Ontology, MP_0012293))
ABCA1, ABCG5, ABCG8 (abnormal plant sterol level; anomaly in the amount of plant sterols often as a result of hyperabsorbtion of phytosterols and decreased biliary excretion of dietary sterols;commonly ingested phytosterols include beta-sitosterol, campesterol, and stigmasterol (Mammalian Phenotype Ontology, MP_0010076))
TGFB2, TGFBR1, TGFBR2 (dilated aorta bulb; the luminal space of the aorta bulb is increased in volume or area, usually with an increase of contained fluid (Mammalian Phenotype Ontology, MP_0011575))
FSHR, LHX9, PROKR2 (vagina atrophy; acquired diminution of the size of the vagina associated with wasting as from death and reabsorbtion of cells, diminished cellular proliferation, decreased cellular volume, pressure, ischemia, malnutrition, reduced function or malfunction, or hormonal changes (Mammalian Phenotype Ontology, MP_0004895))
KIF7, SGCG (thick diaphragm muscle; increased thickness of the diaphragm muscle (Mammalian Phenotype Ontology, MP_0012059))
SHARPIN, TRAF3IP2 (increased pruritus; abnormal presence or increased intensity of an uncomfortable sensation resulting from irritation of the skin or mucous membranes that evokes the desire or reflex to rub or scratch (Mammalian Phenotype Ontology, MP_0010072))
KATNB1 (increased sertoli cell phagocytosis; enhanced phagocytic activity of testicular Sertoli cells (Mammalian Phenotype Ontology, MP_0009852))
ACADL, ACADM, ACADVL, HADHA, MMUT, NDUFS4 (increased circulating carnitine level; greater than normal blood concentration of this quaternary ammonium amino acid derivative involved in transport of fatty acids across the mitochondrial membrane (Mammalian Phenotype Ontology, MP_0003979))
ASXL2, GRHL3, PAX1, SULF1 (split vertebrae; any vertebrae or vertebral section that is cleft into two parts (Mammalian Phenotype Ontology, MP_0004687))
PAX2 (optic disc coloboma; congenital defect of the optic disc in which some part of the structure is absent (Mammalian Phenotype Ontology, MP_0010716))
DGAT1, FARP2, LRIG1, MSX2, NSUN2 (abnormal hair shedding; anomaly in the hair cycle changes the timing of the hair loss that normally follows the anagen phase (Mammalian Phenotype Ontology, MP_0008861))
HHEX, ICMT, NPM1 (absent liver; absence of the bile-secreting exocrine gland, which is important for detoxification; for fat, carbohydrate, and protein metabolism; and for glycogen storage (Mammalian Phenotype Ontology, MP_0011877))
EGFR, ETS2, KRT25 (increased curvature of guard hairs; greater bending arch of the guard hairs (Mammalian Phenotype Ontology, MP_0000399))
DLL4, RBPJ, TBX18 (abnormal common cardinal vein morphology; any structural anomaly of the anastomosis of the anterior and posterior cardinal veins that returns blood to the developing heart (Mammalian Phenotype Ontology, MP_0004786))
